Tmem126a
Mus musculus, miEAA, NPInter mature

microRNAs (8):
mmu-miR-200b-3p, mmu-miR-200c-3p, mmu-miR-203-3p, mmu-miR-218-2-3p, mmu-miR-219a-2-3p, mmu-miR-429-3p, mmu-miR-494-3p, mmu-miR-7002-3p
